Organism: Xenopus laevis
Source: Gene Ontology annotations
Aspect: biological process
Evidence codes: ISS sequence or structural similarity

Genes annotated directly (1):
- atg3.S (autophagy related 3 S homeolog): acts upstream of or within, ISS

GO term: mitochondrial fragmentation involved in apoptotic process
The change in the morphology of the mitochondria in an apoptotic cell from a highly branched network to a fragmented vesicular form.
Identifier: GO:0043653
Parent terms: is a apoptotic mitochondrial changes
